Disease: Carcinoma of Male Breast
Species: Homo sapiens
Database: DisGeNET, all sources
UMLS: C0238033
Class: Neoplastic Process

Score 0.3 or more (4):
- AR (androgen receptor)
- CHEK2 (checkpoint kinase 2)
- TOX3 (TOX high mobility group box family member 3)
- RAD51B (RAD51 paralog B)

Score 0.1 to 0.3 (4):
BRCA1, BRCA2, ERBB2, ESR1

Score below 0.1, mostly text-mined (79):
- TP53 (tumor protein p53)
- CYP19A1 (cytochrome P450 family 19 subfamily A member 1)
- PALB2 (partner and localizer of BRCA2)
- FGFR2 (fibroblast growth factor receptor 2)
- PGR (progesterone receptor)
- CCND1 (cyclin D1)
- CYP17A1 (cytochrome P450 family 17 subfamily A member 1)
- EGFR (epidermal growth factor receptor)
- PIK3CA (phosphatidylinositol-4,5-bisphosphate 3-kinase catalytic subunit alpha)
- CHEK1 (checkpoint kinase 1)
- CCN2 (cellular communication network factor 2)
- GATA3 (GATA binding protein 3)
- SULT1A1 (sulfotransferase family 1A member 1)
- TAFAZZIN (tafazzin, phospholipid-lysophospholipid transacylase)
- YAP1 (Yes1 associated transcriptional regulator)
- SMUG1 (single-strand-selective monofunctional uracil-DNA glycosylase 1)
- MIB1 (MIB E3 ubiquitin protein ligase 1)
- BRCA3
- NAT1 (N-acetyltransferase 1)
- AIC (Aicardi syndrome)
- ATM (ATM serine/threonine kinase)
- ATR (ATR checkpoint kinase)
- AXL (AXL receptor tyrosine kinase)
- BCS1L (BCS1 ubiquinol-cytochrome c reductase complex chaperone)
- CA9 (carbonic anhydrase 9)
- CA12 (carbonic anhydrase 12)
- CD68 (CD68 molecule)
- CDKN1B (cyclin dependent kinase inhibitor 1B)
- CGA (glycoprotein hormones, alpha polypeptide)
- CGB3 (chorionic gonadotropin subunit beta 3)
- COX11 (cytochrome c oxidase copper chaperone COX11)
- CYP1B1 (cytochrome P450 family 1 subfamily B member 1)
- CYP2D6 (cytochrome P450 family 2 subfamily D member 6 (gene/pseudogene))
- DACH1 (dachshund family transcription factor 1)
- EIF4E (eukaryotic translation initiation factor 4E)
- EIF5 (eukaryotic translation initiation factor 5)
- ESR2 (estrogen receptor 2)
- FOXM1 (forkhead box M1)
- GSTP1 (glutathione S-transferase pi 1)
- H2AX (H2A.X variant histone)
- HFE (homeostatic iron regulator)
- HIF1A (hypoxia inducible factor 1 subunit alpha)
- HOXD10 (homeobox D10)
- HSD17B1 (hydroxysteroid 17-beta dehydrogenase 1)
- HTC2 (hypertrichosis 2 (generalized, congenital))
- IGF1 (insulin like growth factor 1)
- LMNA (lamin A/C)
- MARCKS (myristoylated alanine rich protein kinase C substrate)
- MEN1 (menin 1)
- MKI67 (marker of proliferation Ki-67)
- MMP9 (matrix metallopeptidase 9)
- PIK3CB (phosphatidylinositol-4,5-bisphosphate 3-kinase catalytic subunit beta)
- PIK3CD (phosphatidylinositol-4,5-bisphosphate 3-kinase catalytic subunit delta)
- PIK3CG (phosphatidylinositol-4,5-bisphosphate 3-kinase catalytic subunit gamma)
- PRL (prolactin)
- PSEN2 (presenilin 2)
- PTEN (phosphatase and tensin homolog)
- RNF4 (ring finger protein 4)
- SIX1 (SIX homeobox 1)
- TFF1 (trefoil factor 1)
- THY1 (Thy-1 cell surface antigen)
- VDR (vitamin D receptor)
- VEGFA (vascular endothelial growth factor A)
- TMSB4Y (thymosin beta 4 Y-linked)
- CD274 (CD274 molecule)
- FANCL (FA complementation group L)
- EMSY (EMSY transcriptional repressor, BRCA2 interacting)
- FANCM (FA complementation group M)
- GGCT (gamma-glutamylcyclotransferase)
- BRIP1 (BRCA1 interacting DNA helicase 1)
- ZNF469 (zinc finger protein 469)
- ANKRD30A (ankyrin repeat domain 30A)
- CGB5 (chorionic gonadotropin subunit beta 5)
- CGB8 (chorionic gonadotropin subunit beta 8)
- LYPD4 (LY6/PLAUR domain containing 4)
- TAS2R64P (taste 2 receptor member 64, pseudogene)
- MIR145 (microRNA 145)
- MIR493 (microRNA 493)
- MIR497 (microRNA 497)
